Organism: Homo sapiens
Source: Harmonizome dataset DisGeNET Gene-Disease Associations
Set type: disease
Association: gene-disease associations curated from genetic association studies
Measurement: genetic association by data aggregation from genome-wide association and other genetic association studies

Genes (44):
- ALB (albumin)
- AMT (aminomethyltransferase)
- ARID1A (AT-rich interaction domain 1A)
- ATM (ATM serine/threonine kinase)
- BRCA1 (BRCA1 DNA repair associated)
- BRCA2 (BRCA2 DNA repair associated)
- CHPT1 (choline phosphotransferase 1)
- CTU1 (cytosolic thiouridylase subunit 1)
- DHDDS (dehydrodolichyl diphosphate synthase subunit)
- ESR1 (estrogen receptor 1)
- FAT1 (FAT atypical cadherin 1)
- HPGDS (hematopoietic prostaglandin D synthase)
- HRAS (HRas proto-oncogene, GTPase)
- HSF1 (heat shock transcription factor 1)
- HSPB1 (heat shock protein family B (small) member 1)
- HSPB2 (heat shock protein family B (small) member 2)
- HSPB3 (heat shock protein family B (small) member 3)
- IL17A (interleukin 17A)
- IL6 (interleukin 6)
- JAK1 (Janus kinase 1)
- KRAS (KRas proto-oncogene, GTPase)
- LEP (leptin)
- MAPK3 (mitogen-activated protein kinase 3)
- MLH1 (mutL homolog 1)
- MMP7 (matrix metallopeptidase 7)
- MRC1 (mannose receptor C-type 1)
- MSH2 (mutS homolog 2)
- MUC16 (mucin 16, cell surface associated)
- OGFR (opioid growth factor receptor)
- PEG3 (paternally expressed 3)
- PGR (progesterone receptor)
- PIK3CA (phosphatidylinositol-4,5-bisphosphate 3-kinase catalytic subunit alpha)
- RARB (retinoic acid receptor beta)
- SMARCA1 (SNF2 related chromatin remodeling ATPase 1)
- TP53 (tumor protein p53)
- TUG1 (taurine up-regulated 1)
- TYROBP (transmembrane immune signaling adaptor TYROBP)
- UGT1A1 (UDP glucuronosyltransferase family 1 member A1)
- UGT1A10 (UDP glucuronosyltransferase family 1 member A10)
- UGT1A4 (UDP glucuronosyltransferase family 1 member A4)
- UGT1A6 (UDP glucuronosyltransferase family 1 member A6)
- UGT1A7 (UDP glucuronosyltransferase family 1 member A7)
- UGT1A8 (UDP glucuronosyltransferase family 1 member A8)
- XRCC1 (X-ray repair cross complementing 1)

Gene set: Malignant Female Reproductive System Neoplasm
Link: https://www.disgenet.org/browser/0/1/0/C0699889
